# Proteins Involved in Polycystic Kidney Disease

Organism: Homo sapiens
Source: Enrichr library Elsevier Pathway Collection
Set type: genes taking part in a curated pathway
Resource: http://www.transgene.ru/disease-pathways/

Genes (97):
EPO, HGF, IGF1, AVP, EGFR, GRN, GPSM1, IL13, STAT3, P2RX7, BCL2L11, LGALS3, BICC1, TMEM67, SCT, STX3, ADCY6, BCL2, PTMA, MTOR, MYC, RAF1, NEK1, ITGA8, AGTR1,
TSC2, LAMA5, FNIP2, TFAP2B, DNAAF1, TNF, CLTRN, PDK2, APC, FGF7, ADGRE2, REN, CEBPB, INTU, NPHP3, TSC1, INVS, EDNRA, WWTR1, IFT88, PKD2, NOTCH2, PKD2L2, MAP2K5, CEBPA,
FN1, ABCC3, KIF3A, FNIP1, ACE, CFTR, CUX1, HNF1B, NEK8, FGF8, EZR, SRC, SYTL2, PKD1, FREM2, FRAS1, CYS1, PTEN, CDKN1A, EGF, PTGER2, TGFA, FLCN, PKHD1, ANKS6,
PAX2, POSTN, SOCS1, BRAF, PKD2L1, CLDN19, APOA1, AVPR2, HAVCR1, CTNNB1, MKRN1, LCN2, MAPK8, OFD1, TRPV4, CCL2, STK11, IL4, CDC25A, NDN, AGT, MIF
